Organism: Rattus norvegicus
Source: Gene Ontology annotations
Aspect: biological process
Evidence codes: IDA direct assay; IEA electronic annotation; IMP mutant phenotype; ISO sequence orthology

Genes annotated directly (35):
- Ager (advanced glycosylation end product-specific receptor): involved in, IMP PMID:23212096
- Agt (angiotensinogen): involved in, IDA PMID:24595849
- Camk2d (calcium/calmodulin-dependent protein kinase II delta): involved in, IMP PMID:17267544
- Ddr2 (discoidin domain receptor tyrosine kinase 2): involved in, IMP PMID:16087782
- Ddx39b (DExD-box helicase 39B): involved in, IMP PMID:23246467
- Edn1 (endothelin 1): involved in, IDA (occurs in smooth muscle cell of the pulmonary artery) PMID:28484848
- Fgf9 (fibroblast growth factor 9): involved in, IMP PMID:28259995; ISO
- Fgfr2 (fibroblast growth factor receptor 2): involved in, IMP PMID:15292181
- Gja1 (gap junction protein, alpha 1): acts upstream of, ISO
- Gnai2 (G protein subunit alpha i2): involved in, IMP PMID:27912212
- Gnai3 (G protein subunit alpha i3): involved in, IMP PMID:27912212
- Grk2 (G protein-coupled receptor kinase 2): involved in, IMP PMID:24018045; IMP PMID:27773680
- Hpgd (15-hydroxyprostaglandin dehydrogenase): involved in, IMP PMID:24657469
- Jak2 (Janus kinase 2): involved in, IMP PMID:23516544
- Kcnn4 (potassium calcium-activated channel subfamily N member 4): involved in, IMP PMID:23212096
- Map3k5 (mitogen-activated protein kinase kinase kinase 5): involved in, IMP PMID:14638553
- Map3k7 (mitogen activated protein kinase kinase kinase 7): involved in, IMP PMID:35078016
- Mdm2 (MDM2 proto-oncogene): involved in, IMP PMID:21498419
- Mir106a (microRNA 106a): involved in, IMP (occurs in pulmonary artery; part of cellular response to stress) PMID:22161164; ISO
- Mir125a (microRNA 125a): involved in, IMP PMID:30156956
- Mir146a (microRNA 146a): acts upstream of, ISO
- Mir17 (microRNA 17): involved in, IMP (occurs in pulmonary artery; part of cellular response to stress) PMID:22161164; ISO
- Mir208a (microRNA 208a): involved in, IDA (occurs in aorta; part of cellular response to insulin stimulus) PMID:21720271
- Mir21 (microRNA 21): involved in, IMP PMID:17478730; ISO
- Mir221 (microRNA 221): involved in, IMP (occurs in aorta) PMID:19150885; ISO
- Mir222 (microRNA 222): involved in, IMP (occurs in aorta) PMID:19150885; IMP PMID:28854428
- Mir27a (microRNA 27a): involved in, IDA (part of non-canonical NF-kappaB signal transduction) PMID:28484848
- Mir27b (microRNA 27b): involved in, IDA (part of non-canonical NF-kappaB signal transduction) PMID:28484848
- Nox1 (NADPH oxidase 1): involved in, IMP PMID:23706097; IMP PMID:34843718
- Nqo2 (N-ribosyldihydronicotinamide:quinone dehydrogenase 2): involved in, IMP PMID:22508052
- Pak1 (p21 (RAC1) activated kinase 1): involved in, IMP PMID:19901155
- Poldip2 (DNA polymerase delta interacting protein 2): involved in, IMP PMID:30726115
- Ppargc1a (PPARG coactivator 1 alpha): involved in, IMP PMID:22527940
- Src (SRC proto-oncogene, non-receptor tyrosine kinase): involved in, IMP PMID:9227431
- Tert (telomerase reverse transcriptase): involved in, IMP PMID:24376652

Genes annotated directly: involved in, ISO (23):
- Dnmt1 (DNA methyltransferase 1)
- Mir448 (microRNA 448)
- Xbp1 (X-box binding protein 1)
- Mir26a1 (microRNA 26a-1)
- Pdgfb (platelet derived growth factor subunit B)
- Mfn2 (mitofusin 2)
- Mir214 (microRNA 214)
- Mir499a (microRNA 499a)
- Mir135b (microRNA 135b)
- Mir20a (microRNA 20a)
- Htr1b (5-hydroxytryptamine receptor 1B)
- Mir130a (microRNA 130a)
- Ldlrap1 (low density lipoprotein receptor adaptor protein 1)
- Nr4a3 (nuclear receptor subfamily 4, group A, member 3)
- P2ry6 (pyrimidinergic receptor P2Y6)
- Adamts1 (ADAM metallopeptidase with thrombospondin type 1 motif, 1)
- Igf1 (insulin-like growth factor 1)
- Mmp9 (matrix metallopeptidase 9)
- Rgcc (regulator of cell cycle)
- Jun (Jun proto-oncogene, AP-1 transcription factor subunit)
- Mir301a (microRNA 301a)
- Mef2d (myocyte enhancer factor 2D)
- Tnf (tumor necrosis factor)

Genes annotated directly: involved in, IEA; ISO (6):
- Bmpr1a (bone morphogenetic protein receptor type 1A)
- Ern1 (endoplasmic reticulum to nucleus signaling 1)
- Fgf2 (fibroblast growth factor 2)
- Foxj2 (forkhead box J2)
- Igfbp5 (insulin-like growth factor binding protein 5)
- Mmp2 (matrix metallopeptidase 2)

Shown not to apply (1):
- Xbp1 : involved in, ISO

GO term: positive regulation of vascular associated smooth muscle cell proliferation
Any process that activates or increases the frequency, rate or extent of vascular smooth muscle cell proliferation.
Identifier: GO:1904707
Synonyms: positive regulation of vascular smooth muscle cell proliferation; positive regulation of VSMC proliferation; up regulation of vascular smooth muscle cell proliferation; up regulation of VSMC proliferation; up-regulation of vascular smooth muscle cell proliferation; up-regulation of VSMC proliferation
Parent terms: is a positive regulation of smooth muscle cell proliferation; is a regulation of vascular associated smooth muscle cell proliferation
Regulates: positively regulates vascular associated smooth muscle cell proliferation
